Organism: Pseudomonas aeruginosa PAO1
Source: Gene Ontology annotations
Aspect: molecular function
Evidence codes: IBA biological aspect of ancestor; IEA electronic annotation; ISS sequence or structural similarity

Genes annotated directly (2):
- PA2212: enables, IEA; ISS
- pdxA: enables, IEA; IBA

GO term: 4-hydroxythreonine-4-phosphate dehydrogenase activity
Catalysis of the reaction: 4-(phosphooxy)-L-threonine + NAD+ = 3-amino-2-oxopropyl phosphate + CO2 + NADH.
Identifier: GO:0050570
Parent terms: is a oxidoreductase activity, acting on the CH-OH group of donors, NAD or NADP as acceptor
